GO term: bile acid conjugation
Species: Sus scrofa
Database: Gene Ontology annotations
Description: The process in which bile acids are covalently linked to taurine or glycine.
Identifier: GO:0002152
Parent terms: is a bile acid metabolic process
Aspect: biological process
Evidence codes: IEA electronic annotation

Genes annotated directly (1):
- BAAT (bile acid-CoA:amino acid N-acyltransferase): involved in, IEA
